# protein-cysteine S-palmitoyltransferase activity

Organism: Mus musculus
Source: Gene Ontology annotations
Aspect: molecular function
Evidence codes: EXP inferred from experiment; IBA biological aspect of ancestor; IC inferred by curator; IDA direct assay; IEA electronic annotation; IMP mutant phenotype; ISO sequence orthology; ISS sequence or structural similarity

Catalysis of the transfer of a palmitoyl (systematic name, hexadecanoyl) group to a sulfur atom on the cysteine of a protein molecule, in the reaction hexadecanoyl-CoA + L-cysteinyl-[protein] = CoA + S-hexadecanoyl-L-cysteinyl-[protein].

Genes annotated directly (21):
- Zdhhc5 (zinc finger, DHHC domain containing 5): enables, EXP PMID:22081607; EXP PMID:24562000; EXP PMID:30605677; IEA; 2 more
- Zdhhc6 (zinc finger, DHHC domain containing 6): enables, IEA; ISS; IBA
- Zdhhc12 (zinc finger, DHHC domain containing 12): enables, IMP PMID:25025157; IEA; IBA; ISO
- Zdhhc16 (zinc finger, DHHC domain containing 16): enables, EXP PMID:26644582; IEA; ISO
- Zdhhc1 (zinc finger, DHHC domain containing 1): enables, IDA PMID:23687301; IDA (has input Nlrp3; part of positive regulation of NLRP3 inflammasome complex assembly) PMID:39173637; IEA; IBA; 1 more
- Zdhhc13 (zinc finger, DHHC domain containing 13): enables, EXP PMID:19299482; EXP PMID:20548961; IEA; IBA
- Zdhhc3 (zinc finger, DHHC domain containing 3): enables, EXP PMID:15229235; EXP PMID:16129400; IDA PMID:19001095; IDA PMID:23687301; 7 more
- Zdhhc20 (zinc finger, DHHC domain containing 20): enables, IDA (has input Stx11; part of positive regulation of vesicle fusion) PMID:38198890; IEA; ISS; IBA; 1 more
- Zdhhc14 (zinc finger, DHHC domain containing 14): enables, IEA; ISS; IBA
- Zdhhc21 (zinc finger, DHHC domain containing 21): enables, EXP PMID:19956733; IMP PMID:26715683; EXP PMID:27653213; IEA; 2 more
- Ykt6 (YKT6 v-SNARE homolog (S. cerevisiae)): enables, IEA; ISO; ISS PMID:9211930
- Zdhhc8 (zinc finger, DHHC domain containing 8): enables, IEA; ISS; ISO
- Zdhhc15 (zinc finger, DHHC domain containing 15): enables, IDA PMID:15603741; IC PMID:28167757; IEA; IBA; 1 more
- Hhat (hedgehog acyltransferase): enables, IDA PMID:15075292; IDA (has input Shh; part of protein maturation; part of positive regulation of smoothened signaling pathway) PMID:23112049; IDA PMID:25488661; IEA; 1 more
- Zdhhc17 (zinc finger, DHHC domain containing 17): enables, EXP PMID:15489887; EXP PMID:15603741; EXP PMID:25253725; IC PMID:28167757; 4 more
- Glul (glutamate-ammonia ligase): enables, IEA; ISS; ISO
- Zdhhc24 (zinc finger, DHHC domain containing 24): enables, IEA; IBA
- Zdhhc2 (zinc finger, DHHC domain containing 2): enables, IMP PMID:25589740; IDA PMID:28167757; IEA; IBA; 1 more
- Zdhhc7 (zinc finger, DHHC domain containing 7): enables, EXP PMID:15603741; EXP PMID:18596047; IDA PMID:19001095; IDA PMID:23687301; 9 more
- Zdhhc11 (zinc finger, DHHC domain containing 11): enables, IDA PMID:23687301; IEA; IBA
- Zdhhc25 (zinc finger, DHHC domain containing 25): enables, IEA

Genes annotated directly: enables, IEA; ISS; IBA; ISO (6):
Zdhhc4, Zdhhc23, Zdhhc18, Zdhhc19, Zdhhc9, Zdhhc22

Identifier: GO:0019706
Parent terms: is a palmitoyltransferase activity; is a protein-cysteine S-acyltransferase activity
Child terms with annotated genes: Ras palmitoyltransferase activity (1)
